Compound: WAY-332906
Species: Homo sapiens
Database: Probes & Drugs

Targets (6):
- MAPT (microtubule associated protein tau): biochemical pActivity 4.9
- POLB (DNA polymerase beta): biochemical pActivity 4.22
- DYRK1A (dual specificity tyrosine phosphorylation regulated kinase 1A): biochemical pActivity 5.41
- CLK1 (CDC like kinase 1): biochemical pActivity 4.98
- RAB9A (RAB9A, member RAS oncogene family): biochemical pActivity 5.45
- TP53 (tumor protein p53): biochemical pActivity 4.8
